# triamterene

Organism: Homo sapiens
Source: DSigDB
Evidence: PubChem bioassay activity

Targets (21):
- THRB (thyroid hormone receptor beta): Potency 22.3872 uM
- CBFB (core-binding factor subunit beta)
- ESR1 (estrogen receptor 1): Potency 35.4813 uM; Potency 68.5896 uM
- PPARD (peroxisome proliferator activated receptor delta): Potency 23.7083 uM; Potency 24.5442 uM
- PPARG (peroxisome proliferator activated receptor gamma): Potency 23.9145 uM
- HIF1A (hypoxia inducible factor 1 subunit alpha): Potency 10.0 uM
- NR3C1 (nuclear receptor subfamily 3 group C member 1): Potency 48.9722 uM
- AR (androgen receptor): Potency 21.3138 uM; Potency 44.6684 uM; Potency 48.9722 uM; Potency 49.5119 uM
- NR1H4 (nuclear receptor subfamily 1 group H member 4): Potency 21.13 uM; Potency 49.5119 uM
- NFE2L2 (NFE2 like bZIP transcription factor 2): Potency 23.7083 uM; Potency 30.6379 uM; Potency 30.9809 uM; Potency 33.4915 uM
- RUNX1 (RUNX family transcription factor 1)
- JAK2 (Janus kinase 2): IC50 4.613 uM
- AHR (aryl hydrocarbon receptor): AhR Potency (uM) 11.5149 uM; AhR Potency (uM) 29.8145 uM
- KLK7 (kallikrein related peptidase 7)
- TNFRSF10B (TNF receptor superfamily member 10b)
- CYP1A2 (cytochrome P450 family 1 subfamily A member 2)
- GAA (alpha glucosidase): Potency 39.8107 uM
- TDP1 (tyrosyl-DNA phosphodiesterase 1): Potency 2.0596 uM; Potency 6.6838 uM; Potency 8.1995 uM; Potency 14.9631 uM
- HSPB1 (heat shock protein family B (small) member 1): Potency 24.5442 uM; Potency 29.847 uM; Potency 49.5119 uM
- IDH1 (isocitrate dehydrogenase (NADP(+)) 1): Potency 2.3109 uM
- TP53 (tumor protein p53): Potency 12.5893 uM
